Organism: Homo sapiens
Source: Harmonizome dataset GO Cellular Component Annotations 2023
Set type: cellular component
Association: gene-cellular component associations from curated gene annotations
Measurement: association by literature curation

Genes (7):
ATG14 BECN1 BECN2 PIK3C3 PIK3R4 UVRAG VAC14

Gene set: phosphatidylinositol 3-kinase complex, class III
A phosphatidylinositol 3-kinase complex that contains a catalytic class III phosphoinositide 3-kinase (PI3K) subunit bound to a regulatory (adaptor) subunit. Additional adaptor proteins may be present. Class III PI3Ks have a substrate specificity restricted to phosphatidylinositol (PI). (Gene Ontology, GO_0035032)
Link: http://amigo.geneontology.org/amigo/term/GO:0035032
